tooth mineralization
Homo sapiens, Harmonizome dataset GO Biological Process Annotations 2015

The process in which calcium salts are deposited into calcareous tooth structures such as dental enamel, dentin and cementum. (Gene Ontology, GO_0034505)

Link: http://amigo.geneontology.org/amigo/term/GO:0034505
Set type: biological process

Genes (9):
ALPL, AMELX, MSX2, TBX1, NECTIN1, FAM20C, PPARA, FAM20A, COL1A1
